Organism: Homo sapiens
Source: ChEA3, GTEx co-expression library
Content: the 300 genes whose expression follows the factor's most closely across GTEx samples

Co-expressed genes (300):
RPUSD2, MRPS2, UQCC3, TIMM29, RRS1, UQCC4, REXO4, UFSP1, INTS5, PARS2, MRPL58, MRPS34, TWNK, GRWD1, DDX28, BLOC1S4, HPS6, POLR1G, PTCD1, COA7, NOP14, BYSL, METTL2A, TMEM186, NUDT19,
ZNF324B, TAF6L, NOP9, EXOSC5, ZNF408, MRM3, PRCC, ZNF485, HGH1, CLPP, NME6, PGAM5, MRM2, WDR74, DPH2, BRF2, ABRAXAS2, MUL1, MRPL37, PDF, TRIAP1, PRMT5, MRPL4, TMEM203, POP7,
NOA1, DHX37, ZNF526, STOML2, LCMT2, KEAP1, PITPNA-AS1, RP9, LRRC47, MRPS16, MED20, ZNF79, TMEM11, YARS2, MARS2, ZSCAN22, KBTBD4, RPP25L, RAMAC, PUSL1, AKT1S1, MCAT, EMC6, GET4, ZSWIM1,
MRPS12, TSR1, EIF1AD, TRMT10C, MRPS17, ZNF282, NCBP2AS2, THAP11, NOP16, AFG2B, SMG8, DPH5, DDX54, CENPBD1P, MAD2L1BP, MRPL9, UBL4A, RRP36, BCDIN3D, RPAP1, UTP14A, EXOSC6, SRP68, ATAD3A, TIMM22,
TFB2M, GEMIN7, ZNF749, MRPS18A, RIOK2, UBIAD1, FASTKD4, PSMD3, MRPS18B, ABCF2, WDR4, ZNF696, CTDNEP1, CHMP6, C8orf76, SCAMP3, PUS3, TFAP4, TIMM44, MAVS, CHCHD1, ZNF579, IMP3, ZNF865, GPATCH3,
OPA3, TRMT6, PDCD2L, SHQ1, RPUSD4, AIMP2, CSTF1, RSL1D1, TMEM161A, TMEM223, FAM86C1P, DDX49, FASTKD5, NARS2, ZNF416, ZNF584, NOL11, ZNF777, ZSCAN21, RPP40, RBBP5, ZBTB45, EIF3C, CSNK2A1, METTL13,
MRPL44, SLC35E1, METTL2B, BORCS6, MRPS24, MIX23, YJU2, POLR3B, CTU1, TYW2, NOB1, DCTPP1, TADA2B, HDHD5, FASTKD2, TMEM69, PHF5A, ZNF619, PPAN, TRMT61B, MED18, ENDOG, IFRD2, RRP9, GPN2,
COMMD5, RPP14, NIFK, SLC7A6OS, JMJD4, DNAJC11, ADSL, IGF2R, SRRD, ZNF524, POLR3E, NIF3L1, BNIP1, GNL3L, ZNF843, MED6, AFG3L2, MRPL46, HDDC3, TTI1, C5orf22, DPP9, MRPS30, PRPF4, ZNF778,
ZBTB6, PSMD7, HCCS, PDAP1, TRIM32, APBA3, B3GALT6, PREP, RBM34, PET117, TIMM8A, EFTUD2, CLP1, SPTY2D1, POLR3D, NLE1, MRPL15, IMP4, NOL10, ZNF805, RITA1, THAP4, ERAL1, NOC2L, COQ2,
CHERP, ABT1, MRPL11, ZNF16, EIF3I, POLR1A, ALKBH1, MRPL23, CTU2, OGFOD1, RGP1, EIF3A, SAMM50, MDH2, NMNAT1, POLDIP2, PUDP, MEMO1, ABCF1, TMED1, DNAJA3, TMEM9B-AS1, MIOS, WDR12, SMIM26,
PTRH2, QRSL1, PTCD2, RNASEH1, ZC3HC1, ZBED4, KNOP1, KTI12, PRKAG1, NHLRC1, LSM12, DNAAF5, URB2, MRPS22, AP5S1, MTERF3, NOL9, C15orf61, UTP11, ZNF581, FASTKD3, AP4E1, GPHRB, CCDC71, BRCC3,
BOLA1, RWDD4, MRPS18C, GPATCH4, SMG1P6, TFIP11, MOCS3, VTA1, RRP15, NDUFB2-AS1, EPRS1, PSMB5, RPF2, ZNF668, ZNF787, PLAA, EXOC8, PCGF1, CHAMP1, TATDN1, TIMM13, MIEF2, ATG101, WDR77, WRAP53

Transcription factor: TIGD5 (tigger transposable element derived 5)
